Gene list: intracellular pH reduction (GO:0051452)
Species: Drosophila melanogaster
Database: FlyEnrichr library GO Biological Process GeneRIF Predicted zscore
Set type: genes predicted for the term from their co-expression with genes already linked to it

Genes (9):
- Rae1 (Rae1)
- Sec6 (Secretory 6)
- Rab11 (Rab11)
- brn (brainiac)
- spn-A (spindle A)
- Arp3 (Actin-related protein 3)
- Tbp (TATA binding protein)
- Gcn5 (Gcn5 acetyltransferase)
- mst (misato)
